Organism: Homo sapiens
Source: miEAA, miRPathDB GO Cellular component mature

microRNAs (1):
- hsa-miR-127-5p

microRNA set: sperm plasma membrane
